Organism: Homo sapiens
Source: Enrichr library IDG Drug Targets 2022
Set type: protein targets of a drug or compound
Resource: https://drugcentral.org/

Genes (21):
- LCK (LCK proto-oncogene, Src family tyrosine kinase)
- TOP2A (DNA topoisomerase II alpha)
- CASP1 (caspase 1)
- CISD1 (CDGSH iron sulfur domain 1)
- HTR1B (5-hydroxytryptamine receptor 1B)
- AURKA (aurora kinase A)
- HTR4 (5-hydroxytryptamine receptor 4)
- ERBB2 (erb-b2 receptor tyrosine kinase 2)
- TOP2B (DNA topoisomerase II beta)
- RNASE1 (ribonuclease A family member 1, pancreatic)
- ALOX15 (arachidonate 15-lipoxygenase)
- CHRM1 (cholinergic receptor muscarinic 1)
- ABCB1 (ATP binding cassette subfamily B member 1)
- MMP2 (matrix metallopeptidase 2)
- TOP1 (DNA topoisomerase I)
- FYN (FYN proto-oncogene, Src family tyrosine kinase)
- ABCG2 (ATP binding cassette subfamily G member 2 (JR blood group))
- ABCC6 (ATP binding cassette subfamily C member 6)
- ABCC1 (ATP binding cassette subfamily C member 1 (ABCC1 blood group))
- ABCC2 (ATP binding cassette subfamily C member 2)
- TERT (telomerase reverse transcriptase)

Set: Doxorubicin
